# 19674463-Table2

Organism: Homo sapiens
Source: Harmonizome dataset GeneSigDB Published Gene Signatures
Set type: PubMedID
Association: gene-PubMedID associations by PubMedID of publication reporting gene signature
Measurement: association by data aggregation

Genes (7):
ANAPC7, CNPY3, HEATR3, OGT, PRR13, SNAP29, TPM3

Study: PMID:19674463
Link: http://genesigdb.org/genesigdb/signaturedetail.jsp?signatureId=19674463-Table2
